PLEKHH3 (Homo sapiens): relations recorded in curated interaction databases

PLEKHH3 interacts with ABHD17A (BioGRID) [PMID 33961781]; ACVR2B (BioGRID) [PMID 33961781]; AMHR2 (BioGRID) [PMID 33961781]; AVPR1B (BioGRID) [PMID 33961781]; BTNL9 (BioGRID) [PMID 33961781]; CACNG4 (BioGRID) [PMID 33961781]; CCDC6 (BioGRID) [PMID 33961781]; CCNF (BioGRID) [PMID 36114006]; CLEC11A (BioGRID) [PMID 33961781]; CTDSP2 (BioGRID) [PMID 26186194, 33961781]; CTXN1 (BioGRID) [PMID 33961781]; CX3CL1 (BioGRID) [PMID 33961781]; CXCR4 (BioGRID) [PMID 33961781]; D2HGDH (BioGRID) [PMID 33961781]; EFNB1 (BioGRID) [PMID 33961781]; EFNB2 (IntAct/BioGRID) [PMID 26186194, 28514442, 33961781]; FLRT1 (BioGRID) [PMID 33961781]; GABARAPL2 (IntAct) [PMID 37219487]; GNAI3 (BioGRID) [PMID 33961781]; GPR45 (BioGRID) [PMID 33961781]; GPRC5B (BioGRID) [PMID 33961781]; HAVCR2 (IntAct/BioGRID) [PMID 28514442, 33961781]; HEPACAM2 (BioGRID) [PMID 26186194, 33961781]; IGDCC4 (BioGRID) [PMID 33961781]; IL4R (IntAct/BioGRID) [PMID 28514442, 33961781].
PLEKHH3 interacts with INF2 (BioGRID) [PMID 33961781]; KCNC3 (BioGRID) [PMID 33961781]; KCNE3 (BioGRID) [PMID 33961781]; KCNE4 (BioGRID) [PMID 33961781]; MAGEA8 (BioGRID) [PMID 33961781]; MANSC1 (IntAct/BioGRID) [PMID 28514442, 33961781]; MAPK4 (IntAct/BioGRID) [PMID 32707033, 33961781]; MCM2 (BioGRID) [PMID 25963833]; NPC1 (BioGRID) [PMID 33144569]; NT5C (BioGRID) [PMID 33961781]; NTRK1 (BioGRID) [PMID 25921289]; OPALIN (BioGRID) [PMID 33961781]; PCM1 (BioGRID) [PMID 33961781]; PRMT2 (BioGRID) [PMID 26186194]; PRNP (BioGRID) [PMID 36543142]; PTCH2 (BioGRID) [PMID 33961781]; PTGER3 (IntAct/BioGRID) [PMID 26186194, 28514442, 33961781]; PTGES3 (BioGRID) [PMID 33961781]; RELT (BioGRID) [PMID 33961781]; RET (BioGRID) [PMID 33961781]; RFXANK (BioGRID) [PMID 33961781]; RIGI (BioGRID) [PMID 32513696]; SKAP1 (IntAct/BioGRID) [PMID 26186194, 28514442, 33961781]; SLC31A1 (BioGRID) [PMID 33961781]; SLITRK6 (BioGRID) [PMID 33961781].
PLEKHH3 interacts with SOX2 (BioGRID) [PMID 34732716]; TACR3 (BioGRID) [PMID 33961781]; TGFBR2 (IntAct/BioGRID) [PMID 26186194, 28514442, 33961781]; TMED7 (BioGRID) [PMID 33961781]; TMEM200A (BioGRID) [PMID 33961781]; TMEM9B (BioGRID) [PMID 33961781]; TOP3B (BioGRID) [PMID 35748872]; UBXN6 (BioGRID) [PMID 33961781].